Organism: Homo sapiens
Source: miEAA, GO Annotations indirect mature

microRNAs (16):
- hsa-miR-148a-3p
- hsa-miR-148b-3p
- hsa-miR-152-3p
- hsa-miR-205-3p
- hsa-miR-218-5p
- hsa-miR-29b-3p
- hsa-miR-302c-3p
- hsa-miR-30a-3p
- hsa-miR-30d-3p
- hsa-miR-30e-3p
- hsa-miR-331-3p
- hsa-miR-4276
- hsa-miR-511-3p
- hsa-miR-520f-3p
- hsa-miR-6867-5p
- hsa-miR-92a-3p

microRNA set: linoleic acid binding (GO:0070539)
